Steroid Hormone Precursor Biosynthesis WP5277
Homo sapiens, Enrichr library WikiPathways 2024 Human

Set type: genes taking part in a curated pathway
Resource: https://www.wikipathways.org/

Genes (9):
- CYP21A2 (cytochrome P450 family 21 subfamily A member 2)
- AKR1C1 (aldo-keto reductase family 1 member C1)
- AKR1D1 (aldo-keto reductase family 1 member D1)
- SRD5A1 (steroid 5 alpha-reductase 1)
- CYP17A1 (cytochrome P450 family 17 subfamily A member 1)
- CYP11A1 (cytochrome P450 family 11 subfamily A member 1)
- HSD3B1 (hydroxy-delta-5-steroid dehydrogenase, 3 beta- and steroid delta-isomerase 1)
- SRD5A2 (steroid 5 alpha-reductase 2)
- HSD3B2 (hydroxy-delta-5-steroid dehydrogenase, 3 beta- and steroid delta-isomerase 2)
